# Atherosclerosis of aorta

Organism: Homo sapiens
Source: DisGeNET, all sources
Class: Disease or Syndrome

Score 0.3 or more (1):
- APOE (apolipoprotein E)

Score 0.1 to 0.3 (1):
CAPN1

Score below 0.1, mostly text-mined (35):
ABCA1 LPL CRP LDLR CETP TLR4 AGT APOB CAD CHGA CYBB ACE GCG HMOX1 LCAT MSRA MYD88 NFE2L2 PAEP PON1 PREP PTGS2 SORT1 CCL2 USF1
VLDLR CREG1 LIPG FAM215A PTPN22 ANGPTL4 ABCG5 ABCG8 APOA5 MIR19B1

UMLS: C0155733
